male mating behavior
Caenorhabditis elegans, Gene Ontology annotations

The specific behavior of a male organism that is associated with reproduction.

Identifier: GO:0060179
Parent terms: is a mating behavior
Child terms with annotated genes: response to hermaphrodite contact (13); turning behavior involved in mating (5); vulval location (8); spicule insertion (5)
Aspect: biological process
Evidence codes: IDA direct assay; IMP mutant phenotype

Genes annotated directly (9):
- aex-1 (C2 domain-containing protein aex-1): involved in, IMP PMID:11804572
- daf-12 (Nuclear hormone receptor HR3;Nuclear hormone receptor family member daf-12): involved in, IMP PMID:18854588
- egl-44 (TEA domain-containing protein;Transcription enhancer factor-like protein egl-44): involved in, IMP PMID:12954713
- egl-46 (Transcription factor egl-46): involved in, IMP PMID:12954713
- itr-1 (Inositol 1,4,5-trisphosphate receptor itr-1): involved in, IMP PMID:15958491
- lov-1 (Location of vulva defective 1): involved in, IMP PMID:15563610
- pdf-1 (Pigment dispersing factor homolog pdf-1): involved in, IMP (occurs in AIM) PMID:23143519; IMP PMID:30024377
- pdfr-1 (Calcitonin receptor-like protein 1): involved in, IMP (occurs in sensory neuron) PMID:23143519; IMP PMID:30024377
- pkd-2 (Polycystin-2): involved in, IDA PMID:11553327

Further genes annotated to more specific terms (18):
- bas-1 (Aromatic-L-amino-acid decarboxylase)
- cat-2 (Biopterin-dependent aromatic amino acid hydroxylase family profile domain-containing protein;Tyrosine 3-monooxygenase)
- cwp-5 (Coexpressed With Polycystins)
- dop-2 (Dopamine receptor 2)
- dop-3 (Dopamine receptor 3)
- kin-10 (Casein kinase II subunit beta)
- kin-3 (Casein kinase II subunit alpha)
- lev-11 (Levamisole resistant protein 11;Tropomyosin;Tropomyosin isoforms a/b/d/f;Tropomyosin isoforms c/e)
- nphp-1 (Nephrocystin-1-like protein)
- nphp-4 (uncharacterized protein)
- rcan-1 (Calcipressin-like protein)
- sek-1 (Dual specificity mitogen-activated protein kinase kinase sek-1)
- stam-1 (Signal transducing adapter molecule 1)
- tax-6 (Serine/threonine-protein phosphatase 2B catalytic subunit)
- ttll-11 (Tubulin polyglutamylase ttll-11)
- ttll-4 (Tubulin polyglutamylase ttll-4)
- ttll-5 (Tubulin polyglutamylase ttll-5)
- unc-7 (Innexin;Innexin unc-7)
